GO term: glycogen binding
Species: Bos taurus
Database: Gene Ontology annotations
Description: Binding to glycogen.
Identifier: GO:2001069
Parent terms: is a polysaccharide binding
Aspect: molecular function
Evidence codes: IBA biological aspect of ancestor; IEA electronic annotation

Genes annotated directly (6):
- PPP1R3A (protein phosphatase 1 regulatory subunit 3A): enables, IBA
- PPP1R3B (protein phosphatase 1 regulatory subunit 3B): enables, IBA
- PPP1R3C (protein phosphatase 1 regulatory subunit 3C): enables, IBA; IEA
- PPP1R3F (protein phosphatase 1 regulatory subunit 3F): enables, IBA; IEA
- PPP1R3G (protein phosphatase 1 regulatory subunit 3G): enables, IEA
- STBD1 (starch binding domain 1): enables, IEA
